CHEMBL402846
Homo sapiens, DSigDB

Evidence: kinase inhibitor profiling, Roche panel

Targets (6):
- KIT (KIT proto-oncogene, receptor tyrosine kinase): Ki 0.316228 nM
- FLT4 (fms related receptor tyrosine kinase 4): Ki 0.794328 nM
- CSF1R (colony stimulating factor 1 receptor): Ki 1.0 nM
- FLT3 (fms related receptor tyrosine kinase 3): Ki 0.398107 nM
- AXL (AXL receptor tyrosine kinase): Ki 10.0 nM
- FLT1 (fms related receptor tyrosine kinase 1): Ki 1.99526 nM
